brachydactyly type A1D
Rattus norvegicus, Alliance of Genome Resources disease annotations

A brachydactyly type A1 that has material basis in heterozygous mutation in the BMPR1B gene on chromosome 4q22.

Identifier: DOID:0110978
Synonyms: BDA1D; brachydactyly type A1, D
Parent terms: is a brachydactyly type A1; is a genetic disease
Evidence codes: IEA electronic annotation

Associated genes (1):
- Bmpr1b (bone morphogenetic protein receptor type 1B): implicated via orthology, IEA based on BMPR1B (Hsa)
